Gene set: Cognition Disorders
Species: Homo sapiens
Database: Enrichr library PhenGenI Association 2021
Set type: genes mapped to variants associated with a trait
Resource: https://www.ncbi.nlm.nih.gov/gap/phegeni

Genes (157):
RPL32P9, KRT18P16, TRK-TTT15-1, EIPR1, RTN2, KIF4B, HSPE1P1, PKIB, TMEM132D, IFNGR2, LASP1, RPL21P59, NR2F2-AS1, TEK, TBC1D8, KRT28, ENPEP, RPL23AP44, LOC101928842, KRT26, LINC00499, PITX2, PDGFC, OR7K1P, GNG2,
MIR4734, SLC15A4, DPH6-DT, KRT18P62, KRT25, HMGB1P29, GABRA4, GABRA1, PAK5, GLRB, SPEF1, PSD3, LINC00924, RPL21P72, MIR548AG1, RPL7P20, TRIM6-TRIM34, FRK, DCDC2C, PTMAP6, METTL13, SERINC1, SNRPEP5, RPL18P7, MAFB,
MAGI3, MIR548H3, PCED1CP, PRRC2C, MAP3K4, LRRTM4, DNAJA1P4, KCNE4, ACTN1, STRN, TRIM34, LRRC20, C5orf15, TRA-AGC5-1, SLEAR, MIR3612, RBFOX1, TSEN2P1, ADCY2, ADAM29, MIR147A, LSM3P2, SNAP25-AS1, CADPS, LINC00299,
MIR4510, KRT222, APOE, GABRG2, SUCLA2P2, SNRPBP1, TOMM40, MIR4431, NPFFR1, FLJ45513, MIR4472-2, BTLA, MYT1L, SRIP1, CDH4, TRA-CGC5-1, GM2AP2, PPIGP1, TXNP2, CDC45, NOCT, EBF1, MIR492, MIR1289-2, DNAH11,
EPOP, PA2G4P2, HP1BP3, TRPS1, ARL6IP1P3, BNIP3L, CFAP299, MIR548F2, PNMA2, BMP7, KRT24, PLG, DLX4, LRRC7, USF1P1, TSNARE1, BTF3P14, ADISSP, MIR5579, GALNT17, CDRT15P1, SLC6A15, EIF4G3, HIRA, OLIG3,
SLCO6A1, WSCD1, BRINP1, CYCSP53, CYB5AP5, OR7E159P, MIR620, PPARGC1A, RPL6P25, CD200, ASB3, TLR4, MIR8081, TPT1P9, KRT18P33, NPM1P48, TOP1P1, DGKI, TGFBR2, PRR16, HNRNPA1P24, LINC01250, YWHAZ, FOXK1, SLC25A6P5,
GNAT3, ATP2B2, BTBD3, TTC21A, VAMP4, MIR4778, IFNGR1
